Organism: Rattus norvegicus
Source: miEAA, miRWalk GO mature

microRNAs (5):
rno-miR-132-3p, rno-miR-9a-5p, rno-miR-335, rno-miR-212-3p, rno-miR-145-5p

microRNA set: GO0001570 vasculogenesis
